Organism: Homo sapiens
Source: GenCC gene-disease validity submissions

Genes (1):
- ATXN7 (ataxin 7): moderate (autosomal dominant, Ambry Genetics); supportive (autosomal dominant, Orphanet) PMID:20301317

Disease: spinocerebellar ataxia type 7
Identifier: MONDO:0008120
